MicroRNA MIR154 family
Homo sapiens, HGNC gene groups

References: PMID:24126940, PMID:23043088.

Identifier: HGNC group 1769
Parent terms: subgroup of MicroRNAs (MIR)

Members (18):
MIR1185-1, MIR1185-2, MIR154, MIR323A, MIR323B, MIR369, MIR377, MIR381, MIR382, MIR409, MIR410, MIR487A, MIR487B, MIR494, MIR496, MIR539, MIR655, MIR656
